# adult SMPad3 lineage neuron

Organism: Drosophila melanogaster
Source: Alliance of Genome Resources curated wild-type expression

Any neuron (FBbt:00005106) that is part of some adult (FBbt:00003004) and develops from some neuroblast DAMd1 (FBbt:00100540).

Genes expressed here (1):
- Trhn (Tryptophan hydroxylase neuronal): (adult stage, in situ reporter) PMID:27618265

Further genes annotated to more specific terms (1):
- CG17646 (uncharacterized protein)

Identifier: FBbt:00050174
Synonyms: adult DAMd1 lineage neuron; adult SMPad3 lineage neuron
Parent terms: is a adult CNS neuron; is a DAMd1 lineage neuron; part of adult SMPad3 lineage clone
Child terms with annotated genes: mushroom body output neuron 1 (1)
